# MP_ABNORMAL_FEAR_RELATED_RESPONSE

Organism: Mus musculus
Source: MSigDB 2026.2.Mm, Mammalian Phenotype Ontology

altered emotional response related to anticipation of specific pain or danger

Members (77):
Abca2, Adra1b, Agtr2, App, Arc, Arid1b, Arsg, Arx, Atp1a2, Atp1a3, Atp6v1b2, Bace1, Begain, Bex3, Camkmt, Cdk5r1, Chrnb2, Comt, Disc1, Esr1, Faah, Fmr1, Fxr2, Fyn, Gabbr1,
Gabbr2, Gabra1, Git1, Gm2a, Grik2, Grin1, Gtf2ird1, Htr2c, Ifng, Il33, Il6, Kalrn, Kcnt1, Lypd1, Maoa, Map2, Mecp2, Mmp9, Naglu, Nps, Nr2f1, Nr4a2, Nrxn3, Otc, Phf8,
Plppr5, Ptch1, Pten, Rnf180, Ryr3, Septin14, Shank3, Shisa7, Skap2, Slc2a1, Slc9a5, Slitrk1, Sp4, St3gal4, Tacr3, Thop1, Tlr3, Tmem35a, Tnc, Trpa1, Trpc5, Ubr1, Vcp, Vrk3, Washc4,
Wfs1, Zfp142

Exact source: MP:0003106
